Set: 14768006-Table2
Species: Homo sapiens
Database: Harmonizome dataset GeneSigDB Published Gene Signatures
Study: PMID:14768006
Link: http://genesigdb.org/genesigdb/signaturedetail.jsp?signatureId=14768006-Table2
Set type: PubMedID
Association: gene-PubMedID associations by PubMedID of publication reporting gene signature
Measurement: association by data aggregation

Genes (24):
- ABCA1 (ATP binding cassette subfamily A member 1)
- ADGRG6 (adhesion G protein-coupled receptor G6)
- APMAP (adipocyte plasma membrane associated protein)
- C6 (complement C6)
- C9 (complement C9)
- CACNB3 (calcium voltage-gated channel auxiliary subunit beta 3)
- CD5L (CD5 molecule like)
- CFL2 (cofilin 2)
- CP (ceruloplasmin)
- CPB2 (carboxypeptidase B2)
- DYRK3 (dual specificity tyrosine phosphorylation regulated kinase 3)
- IL1RAP (interleukin 1 receptor accessory protein)
- MDK (midkine)
- MRC1 (mannose receptor C-type 1)
- MT1B (metallothionein 1B)
- MT1E (metallothionein 1E)
- MYO1B (myosin IB)
- NAT2 (N-acetyltransferase 2)
- PCDH17 (protocadherin 17)
- PROS1 (protein S)
- SERPINC1 (serpin family C member 1)
- SRD5A2 (steroid 5 alpha-reductase 2)
- UAP1 (UDP-N-acetylglucosamine pyrophosphorylase 1)
- USP10 (ubiquitin specific peptidase 10)
